Organism: Homo sapiens
Source: Harmonizome dataset DGIdb Drug Targets 2026
Set type: drug
Association: protein-drug associations by data aggregation and curation
Measurement: association by data aggregation

Genes (15):
DRD1 DRD5 DRD2 DRD4 ADRA2B HTR1D HTR1B DRD3 HTR2B ADRA2A ADRA2C HTR2C HTR1A HTR2A CYP3A4

Gene set: PERGOLIDE
A diamine that is ergoline in which the beta-hydrogen at position 8 is replaced by a (methylthio)methyl group and the hydrogen attached to the piperidine nitrogen (position 6) is replaced by a propyl group. A dopamine D2 receptor agonist which also has D1 and D2 agonist properties, it is used as the mesylate salt in the management of Parkinson's disease, although it was withdrawn from the U.S. and Canadian markets in 2007 due to an increased risk of cardiac valve dysfunction. (Chemical Entities of Biological Interest Ontology, CHEBI_63617)
Link: https://dgidb.org/results?searchType=drug&searchTerms=PERGOLIDE
